Organism: Caenorhabditis elegans
Source: WormEnrichr library GO Biological Process 2018
Set type: genes annotated to a Gene Ontology biological process

Genes (72):
abl-1, acin-1, apr-1, bar-1, cacn-1, ced-10, ced-12, ceh-10, cogc-1, cogc-2, cogc-3, cogc-4, cogc-6, cogc-8, crml-1, daf-9, egl-17, egl-20, egl-27, egl-43, gale-1, hda-1, hse-5, hst-2, itr-1,
kpc-1, let-2, lin-11, lin-17, lon-2, lrp-1, lrp-2, mab-20, mab-5, mig-1, mig-10, mig-13, mig-14, mig-15, mig-17, mig-21, mig-23, mig-32, mtm-6, mtm-9, ndc-80, ndk-1, nhr-67, pat-3, pdr-1,
plx-1, plx-2, pmr-1, pop-1, rack-1, rho-1, smp-1, smp-2, sop-2, sor-3, spat-3, sqv-7, srgp-1, swan-1, unc-39, unc-40, unc-53, unc-6, unc-83, unc-84, vab-8, wip-1

Gene set: regulation of cell migration (GO:0030334)
